# alpha 1-antitrypsin deficiency

Organism: Rattus norvegicus
Source: Alliance of Genome Resources disease annotations
Evidence codes: IEA electronic annotation

A plasma protein metabolism disease that has material basis in defective production of the protease inhibitor alpha 1-antitrypsin (A1AT), leading to decreased A1AT activity in the blood and lungs, and deposition of excessive abnormal A1AT protein in liver cells.

Associated genes (18):
- Serpinb1a (serpin family B member 1A): implicated via orthology, IEA based on nec (Dme)
- Serpina3j (serine (or cysteine) peptidase inhibitor, clade A (alpha-1 antiproteinase, antitrypsin), member 3J): implicated via orthology, IEA based on nec (Dme)
- Serpinb13 (serpin family B member 13): implicated via orthology, IEA based on nec (Dme)
- Serpinb7 (serpin family B member 7): implicated via orthology, IEA based on nec (Dme)
- Agt (angiotensinogen): implicated via orthology, IEA based on nec (Dme)
- Serpina11 (serpin family A member 11): implicated via orthology, IEA based on nec (Dme)
- Serpina3n (serpin family A member 3N): implicated via orthology, IEA based on nec (Dme)
- Serpinb3 (serpin family B member 3): implicated via orthology, IEA based on nec (Dme)
- Serpind1 (serpin family D member 1): implicated via orthology, IEA based on nec (Dme)
- Serpina1fl1 (serpin family A member 1F like 1): implicated via orthology, IEA based on nec (Dme)
- Serpinb3a (serpin family B member 3A): implicated via orthology, IEA based on nec (Dme)
- Serpinb5 (serpin family B member 5): implicated via orthology, IEA based on nec (Dme)
- Serpinf1 (serpin family F member 1): implicated via orthology, IEA based on nec (Dme)
- Syvn1 (synoviolin 1): implicated via orthology, IEA based on HRD1 (Sce)
- Serpina1f (serpin family A member 1F): implicated via orthology, IEA based on nec (Dme)
- Serpinb11 (serpin family B member 11): implicated via orthology, IEA based on nec (Dme)
- Serpina1 (serpin family A member 1): implicated via orthology, IEA based on SERPINA1 (Hsa)
- Serpinb1b (serine (or cysteine) peptidase inhibitor, clade B, member 1b): implicated via orthology, IEA based on nec (Dme)

Identifier: DOID:13372
Synonyms: A1ATD; AAT deficiency; alpha 1-antitrypsin deficiencies; alpha-1-antitrypsin deficiency, autosomal recessive; alpha-1 protease inhibitor deficiency; Alpha-1 Related Emphysema
Parent terms: is a plasma protein metabolism disease; is a liver disease; is a lung disease; is a Subcutaneous Emphysema
